Atf3
Mus musculus, miEAA, TransmiR Transcription factors precursor

microRNAs (177):
mmu-let-7f-2, mmu-mir-101c, mmu-mir-1192, mmu-mir-1199, mmu-mir-12180, mmu-mir-12182, mmu-mir-12188, mmu-mir-12191, mmu-mir-12192, mmu-mir-12196, mmu-mir-12197, mmu-mir-12201, mmu-mir-1249, mmu-mir-125b-2, mmu-mir-129b, mmu-mir-130c, mmu-mir-132, mmu-mir-139, mmu-mir-142a, mmu-mir-142b, mmu-mir-155, mmu-mir-1927, mmu-mir-1929, mmu-mir-1930, mmu-mir-1938,
mmu-mir-193a, mmu-mir-1942, mmu-mir-1945, mmu-mir-1948, mmu-mir-1956, mmu-mir-1970b, mmu-mir-1970c, mmu-mir-199a-2, mmu-mir-212, mmu-mir-214, mmu-mir-21a, mmu-mir-22, mmu-mir-23a, mmu-mir-24-2, mmu-mir-27a, mmu-mir-2861, mmu-mir-28a, mmu-mir-29b-2, mmu-mir-29c, mmu-mir-3057, mmu-mir-3061, mmu-mir-3064, mmu-mir-3077, mmu-mir-3084-1, mmu-mir-3089,
mmu-mir-3092, mmu-mir-3093, mmu-mir-3095, mmu-mir-3097, mmu-mir-30c-1, mmu-mir-30e, mmu-mir-3100, mmu-mir-3109, mmu-mir-3113, mmu-mir-33, mmu-mir-330, mmu-mir-3473d, mmu-mir-3473e, mmu-mir-3473f, mmu-mir-34b, mmu-mir-34c, mmu-mir-3547, mmu-mir-3960, mmu-mir-3971, mmu-mir-466j, mmu-mir-491, mmu-mir-497b, mmu-mir-5101, mmu-mir-5103, mmu-mir-5104,
mmu-mir-5107, mmu-mir-5124a, mmu-mir-5125, mmu-mir-5129, mmu-mir-5130, mmu-mir-5131, mmu-mir-5135, mmu-mir-5616, mmu-mir-5620, mmu-mir-5622, mmu-mir-5623, mmu-mir-5627, mmu-mir-6236, mmu-mir-6353, mmu-mir-6361, mmu-mir-6371, mmu-mir-6374, mmu-mir-6376, mmu-mir-6392, mmu-mir-6397, mmu-mir-6539, mmu-mir-6541, mmu-mir-664, mmu-mir-6896, mmu-mir-6900,
mmu-mir-6903, mmu-mir-6904, mmu-mir-6905, mmu-mir-6908, mmu-mir-6914, mmu-mir-6915, mmu-mir-6916, mmu-mir-6917, mmu-mir-6920, mmu-mir-6927, mmu-mir-6928, mmu-mir-6931, mmu-mir-6932, mmu-mir-6944, mmu-mir-6945, mmu-mir-6953, mmu-mir-6956, mmu-mir-6957, mmu-mir-6958, mmu-mir-6962, mmu-mir-6963, mmu-mir-6967-1, mmu-mir-6967-2, mmu-mir-6977, mmu-mir-6978,
mmu-mir-698, mmu-mir-6980, mmu-mir-6981, mmu-mir-6983, mmu-mir-6990, mmu-mir-6994, mmu-mir-6997, mmu-mir-6999, mmu-mir-7000, mmu-mir-7011, mmu-mir-7012, mmu-mir-702, mmu-mir-7042, mmu-mir-7047, mmu-mir-7050, mmu-mir-7052, mmu-mir-7058, mmu-mir-7059, mmu-mir-706, mmu-mir-7064, mmu-mir-7074, mmu-mir-7077, mmu-mir-7078, mmu-mir-7081, mmu-mir-7082,
mmu-mir-7084, mmu-mir-7087, mmu-mir-7091, mmu-mir-7115, mmu-mir-7119, mmu-mir-719, mmu-mir-7219, mmu-mir-7226, mmu-mir-7237, mmu-mir-744, mmu-mir-761, mmu-mir-7656, mmu-mir-7659, mmu-mir-7666, mmu-mir-7671, mmu-mir-7683, mmu-mir-7687, mmu-mir-8095, mmu-mir-8096, mmu-mir-8098, mmu-mir-8102, mmu-mir-8115, mmu-mir-8116, mmu-mir-8119, mmu-mir-8120,
mmu-mir-9-1, mmu-mir-98
